# Phenelzine

Organism: Homo sapiens
Source: DSigDB
Evidence: approved drug, PubChem bioassay activity

Targets (8):
- CYP3A4 (cytochrome P450 family 3 subfamily A member 4): IC50 2.0 uM; Potency 3.1623 uM; Potency 7.9433 uM
- CYP2C9 (cytochrome P450 family 2 subfamily C member 9): IC50 4.0 uM
- CYP2D6 (cytochrome P450 family 2 subfamily D member 6 (gene/pseudogene)): IC50 1.0 uM; Potency 2.5119 uM; Potency 6.3096 uM
- MAOA (monoamine oxidase A): IC50 0.146 uM
- AOC3 (amine oxidase copper containing 3): IC50 0.01995 uM
- CYP2C19 (cytochrome P450 family 2 subfamily C member 19): Potency 0.3162 uM; Potency 0.7943 uM; IC50 0.8 uM
- RAB9A (RAB9A, member RAS oncogene family): Potency 14.1254 uM
- CYP1A2 (cytochrome P450 family 1 subfamily A member 2)
